# protein methyltransferase activity

Organism: Arabidopsis thaliana
Source: Gene Ontology annotations
Aspect: molecular function
Evidence codes: IBA biological aspect of ancestor; IDA direct assay; IEA electronic annotation

Catalysis of the transfer of a methyl group (CH3-) to a protein.

Genes annotated directly (7):
- AT5G44450 (alpha amino-terminal protein methyltransferase): enables, IEA
- OMTF3 (S-adenosyl-L-methionine-dependent methyltransferases superfamily protein): enables, IDA PMID:21062871
- AT1G79915 (Putative methyltransferase family protein): enables, IEA; IBA
- AT2G26810 (Putative methyltransferase family protein): enables, IEA; IBA
- AT5G53920 (ribosomal protein L11 methyltransferase-like protein): enables, IDA PMID:26116422; IEA
- SKB1 (SHK1 binding protein 1): enables, IDA PMID:17363895
- AT5G64150 (RNA methyltransferase family protein): enables, IEA

Genes annotated directly: enables, IBA (6):
- AT1G63855 (Putative methyltransferase family protein)
- AT5G49560 (Putative methyltransferase family protein)
- AT5G44170 (S-adenosyl-L-methionine-dependent methyltransferases superfamily protein)
- AT2G43320 (S-adenosyl-L-methionine-dependent methyltransferases superfamily protein)
- AT3G50850 (Putative methyltransferase family protein)
- AT1G08125 (S-adenosyl-L-methionine-dependent methyltransferases superfamily protein)

Further genes annotated to more specific terms (82):
- AR401 (S-adenosyl-L-methionine-dependent methyltransferases superfamily protein)
- ASHH1 (SET domain group 26)
- ASHH3 (histone-lysine N-methyltransferase ASHH3)
- ASHH4 (histone-lysine N-methyltransferase ASHH4)
- ASHR2 (ASH1-related protein 2)
- AT1G01920 (SET domain-containing protein)
- AT1G04900 (NADH dehydrogenase ubiquinone complex I, assembly factor-like protein (DUF185))
- AT1G24610 (Rubisco methyltransferase family protein)
- AT1G63240 (uncharacterized protein)
- AT3G07670 (Rubisco methyltransferase family protein)
- AT3G13440 (S-adenosyl-L-methionine-dependent methyltransferases superfamily protein)
- AT3G17365 (S-adenosyl-L-methionine-dependent methyltransferases superfamily protein)
- AT3G28700 (NADH dehydrogenase ubiquinone complex I, assembly factor-like protein (DUF185))
- AT3G55080 (SET domain-containing protein)
- AT3G56570 (SET domain-containing protein)
- AT3G58470 (nucleic acid binding / methyltransferase)
- AT4G13330 (S-adenosyl-L-methionine-dependent methyltransferases superfamily protein)
- AT4G14000 (Putative methyltransferase family protein)
- AT4G31790 (Tetrapyrrole (Corrin/Porphyrin) Methylase)
- AT4G35987 (S-adenosyl-L-methionine-dependent methyltransferases superfamily protein)
- AT5G04610 (S-adenosyl-L-methionine-dependent methyltransferases superfamily protein)
- AT5G14530 (Transducin/WD40 repeat-like superfamily protein)
- AT5G44590 (S-adenosyl-L-methionine-dependent methyltransferases superfamily protein)
- AT5G44600 (S-adenosyl-L-methionine-dependent methyltransferases superfamily protein)
- AT5G47150 (YDG/SRA domain-containing protein)
- AT5G47160 (YDG/SRA domain-containing protein)
- AT5G52490 (Fibrillarin family protein)
- AT5G63100 (S-adenosyl-L-methionine-dependent methyltransferases superfamily protein)
- AT5G65860 (ankyrin repeat family protein)
- ATSTE14B (Isoprenylcysteine carboxyl methyltransferase (ICMT) family)
- ATX1
- ATX2 (trithorax-like protein 2)
- ATXR2 (histone-lysine N-methyltransferase ATXR2)
- ATXR5 (TRITHORAX-RELATED PROTEIN 5)
- ATXR6 (TRITHORAX-RELATED PROTEIN 6)
- CLF (SET domain-containing protein)
- EFS (histone-lysine N-methyltransferase)
- FIB1 (fibrillarin 1)
- FIB2 (fibrillarin 2)
- JMJ14 (JUMONJI 14)
- JMJD5 (2-oxoglutarate (2OG) and Fe(II)-dependent oxygenase superfamily protein)
- LDL1 (LSD1-like 1)
- LDL2 (LSD1-like2)
- LSMT-L (Rubisco methyltransferase family protein)
- MEA (SET domain-containing protein)
- PIMT1 (protein-l-isoaspartate methyltransferase 1)
- PIMT2 (protein-l-isoaspartate methyltransferase 2)
- PRMT10 (protein arginine methyltransferase 10)
- PRMT11 (arginine methyltransferase 11)
- PRMT1A (protein arginine methyltransferase 1A)
- PRMT3 (protein arginine methyltransferase 3)
- PRMT4A (protein arginine methyltransferase 4A)
- PRMT4B (protein arginine methyltransferase 4B)
- PRMT6 (protein arginine methyltransferase 6)
- PRMT7 (protein arginine methyltransferase 7)
- PTAC14 (plastid transcriptionally active 14)
- SBI1 (Leucine carboxyl methyltransferase)
- SDG14 (SET domain protein 14)
- SDG16 (SET domain protein 16)
- SDG2 (SET domain protein 2)
- SDG20 (SET domain protein 20)
- SDG21 (SET domain group 21)
- SDG25 (SET domain protein 25)
- SDG29 (SET domain group 29)
- SDG37 (SET domain group 37)
- SDG38 (SET domain protein 38)
- SDG4 (SET domain group 4)
- SDG40 (SET domain group 40)
- STE14A (S-isoprenylcysteine O-methyltransferase)
- SUVH2 (SU(VAR)3-9 homolog 2)
- SUVH3 (histone-lysine N-methyltransferase, H3 lysine-9 specific SUVH3-like protein)
- SUVH4 (histone-lysine N-methyltransferase, H3 lysine-9 specific SUVH4-like protein)
- SUVH5 (SU(VAR)3-9 homolog 5)
- SUVH6 (SU(VAR)3-9 homolog 6)
- SUVH7 (histone-lysine N-methyltransferase, H3 lysine-9 specific SUVH3-like protein)
- SUVH9 (SU(VAR)3-9 homolog 9)
- SUVR1 (histone-lysine N-methyltransferase SUVR2-like protein)
- SUVR2 (SET-domain containing protein lysine methyltransferase family protein)
- SUVR4 (SET-domain containing protein lysine methyltransferase family protein)
- SUVR5 (histone-lysine N-methyltransferase SUVR5)
- SWN (SET domain-containing protein)
- WDR5a (Transducin/WD40 repeat-like superfamily protein)

Identifier: GO:0008276
Synonyms: protein methylase activity
Parent terms: is a methyltransferase activity; is a catalytic activity, acting on a protein
Child terms with annotated genes: methylated-DNA-[protein]-cysteine S-methyltransferase activity (1); protein-arginine N-methyltransferase activity (12); protein-lysine N-methyltransferase activity (48); protein-L-histidine N-tele-methyltransferase activity (1); protein-glutamine N-methyltransferase activity (4); histone methyltransferase activity (53); protein carboxyl O-methyltransferase activity (5); N-terminal protein N-methyltransferase activity (1); diphthine methyl ester synthase activity (1)
